phosphatase activity
Xenopus laevis, Gene Ontology annotations

Catalysis of the hydrolysis of a phosphoric monoester, releasing a phosphate.

Identifier: GO:0016791
Synonyms: phosphoric monoester hydrolase activity
Parent terms: is a phosphoric ester hydrolase activity
Child terms with annotated genes: acid phosphatase activity (9); alkaline phosphatase activity (4); polynucleotide 5'-phosphatase activity (2); phosphoprotein phosphatase activity (183); nucleotidase activity (9); phosphatidylglycerophosphatase activity (1); NADP phosphatase activity (1); carbohydrate phosphatase activity (13); pyridoxal phosphatase activity (1); 10-hydroxy-9-(phosphonooxy)octadecanoate phosphatase activity (1); bisphosphoglycerate 3-phosphatase activity (2); L-phosphoserine phosphatase activity (2); lipid phosphatase activity (10); sn-glycerol 3-phosphatase activity (1); acireductone synthase activity (1); polynucleotide 3'-phosphatase activity (1); N-acylneuraminate-9-phosphatase activity (1); lysophosphatidic acid phosphatase activity (1); inositol phosphate phosphatase activity (18); phosphatidylinositol phosphate phosphatase activity (31); NADPH phosphatase activity (1); fructose-1-phosphatase activity (1); pseudouridine 5'-phosphatase activity (1)
Aspect: molecular function
Evidence codes: IEA electronic annotation; ISS sequence or structural similarity

Genes annotated directly (1):
- sacm1l.L (SAC1 like phosphatidylinositide phosphatase L homeolog): enables, IEA; ISS

Genes annotated directly: enables, IEA (53):
alpi.2.L, alpi.L, alpl.L, alpl.S, ctdnep1.L, ctdsp1.L, ctdsp1.S, ctdsp2.L, ctdsp2.S, ctdspl.L, ctdspl.S, ctdspl2.L, ctdspl2.S, dusp12.L, dusp23.L, dusp29.S, fbp1.L, fbp1.S, fbp2.L, fig4.L, hdhd2.L, inpp5a.2.L, inpp5a.L, inpp5a.S, inpp5b.L,
inpp5d.L, inpp5d.S, inpp5f.L, inpp5j.L, inpp5k.L, inppl1a.L, inppl1b.L, lhpp.S, minpp1.L, minpp1.S, ocrl.L, ocrl.S, pgp.L, phospho1.L, phospho1.S, phospho2.L, pten.L, pten.S, ptp4a1.S, pudp.L, ssh1.L, ssh2.L, ssh3.L, synj1.L, synj1.S,
tpte2.L, tpte2.S, XB5962940.L

Further genes annotated to more specific terms (229):
ppm1h.L pip4p1.L nt5c2.L ptpn6.L plpp3.S eya1.L rpap2.L acp6.S ppm1f.S mtmr4.L epm2a.L ptprn.L ublcp1.S nt5dc4.L ppm1a.S psph.S ptpn4.L dusp22.L bpnt2.L ptprf.S g6pc1.S enoph1.S styxl2.L dusp5.L ppp1cb.L
bpnt1.L ilkap.L mtmr3.L acp3.L g6pc1.L dusp14.S ppp3r1.S mtm1.S nt5e.L dcph1.L dusp28.L ptpre.L ppp5c.S dusp18.L pnkp.S mtmr1.L dusp7.L ctdp1.L ctdp1.S ppm1e.S impa1.L cdc14b.L ptprm.S ptpn14.S ptpru.S
ptprb.L ptpn23.S ptpn9.L acp5.S pgam5.L g6pc3.L ptpn11b.L lpin2.L XB22169588.L acp4.S acp2.S lpin1.S plpp3.L phpt1.L ptprm.L ptpn21.L ppm1b.L dusp6.S cdc14a.S tab1.S mtmr7.L ptpn9l.S dusp9.L ppm1g.S ptpmt1.L
ptpn12.L cdc25a.L pfkfb2.L ptprh.L dusp22a.L ppm1f.L ptpn11.S ppm1l.S ptprr.L dusp4.S ptprc.L dusp14.L mtmr14.S ppm1b.S dusp4.L pip4p2.L dusp6.L ppp3ca.L ptprd.S ptp4a2.L cdc25a.S plpp1.L nt5c3a.L acp1.L ptpn2.L
dusp8.S ptp4a3.S mtmr2.L ppm1d.S cdc25c.S acp7.L ppp2cb.S dusp5.S ubash3b.S acp5.L ptpn14.L g6pc1.2.L dusp10.L ptpn1.S ptprz1.L mtm1.L ptprf.L nt5m.L pptc7.S dusp9.S nt5e.S ppm1j.L ppp2r1a.L inpp4a.S XB5832479.L
cpped1.L ptpn4.S cdc25b.S pgam5.S phlpp1.L ptpre.S eya4.L ppm1h.S ppm1k.L ppp2cal.S ppm1e.L pip4p1.S eya1.S ptprn.S pdp1.L ppp3ca.S dusp10.S inpp1.L plpp4.L noct.L ptpn12.S ppp2r1a.S ptpn13.L ptpn1.L dusp16.S
ptpn3.S ppp4c.S dusp10.2.L dusp10.2.S g6pc1.2.S ssu72.L hddc2.L ppp3cb.L ppp2ca.S plpp2.L mtmr3.S nanp.L ppef1.L XB5832479.S cdc25c.L ptp4a3.L g6pc1.3.S ppm1k.S acp1.S ppp2r3a.S ppp6c.S ptprc.S ptp4a2.S ppp1cc.S phlpp1.S
ptpra.S dusp16.L cdc14a.L eya3.L ptpn2.S ptp4a1.L ptprd.L ppp3cc.L impa2.S psph.L dxo.L cdc25b.L pip4p2.S eya2.S dusp1.S pdp2.S ptpn23.L ptpn18.S ppm1l.L phlpp2.L ptpn6.S sgpp1.L ptprn2.S impa2.L ppm1g.L
nt5m.S tigar.S mtmr2.S ptpn9l.L pdp2.L lpin2.S rngtt.S inpp4a.L ppp1cc.L ptprs.S ppp1ca.L bpnt2.S g6pc1.3.L dusp8.L dusp3.L dusp7.S ptpro.L mtmr4.S ptprz1.S plpp5.L cdc14b.S eya3.S tab1.L ppp5c.L dusp1.L
dusp22.S ephx2.L impa1.S ppp3cc.S
